# ARX (aristaless related homeobox)

Organism: Homo sapiens
Source: ChEA3 tissue library, pancreas
Content: genes co-expressed with the factor in samples of this tissue

Co-expressed genes (300):
KCNH6, IRX1, LY6H, FEV, PNMA3, PROC, SLC34A3, RNF224, SEZ6L, BTG2, CHGA, PPP2R3B, CASKIN1, VWA5B2, NPHS2, HS3ST4, PABPC5, GFRA3, FGF11, FTCD, WSB1, RP11-40A7.2, RPRM, CDKN1C, AC023274.6,
AQP10, IRX2, F7, LMX1B, KCTD12, IRF2BP2, NPAS4, NDNF, LRCH2, TMEM121B, FOXA2, SERPINF2, C2CD4C, CELSR3, VSTM2L, AC004006.2, BHLHE23, BRINP2, RAP1GAP2, AMPH, CALCR, ST6GALNAC5, PLD3, KCNT2, DDC,
NPW, SOX1, BRSK2, TMEM190, TMEM164, CERS1, JPH3, INSM1, RIMBP2, NACAD, MVB12B, PFKFB4, FOXP4, RDH12, DPP10, RYR1, PANX3, KCNH8, LCN9, MPPED1, FAM171A2, CYSRT1, ITIH1, CAMKV, BTBD17,
MAGEA4, NEURL1, HES6, HPN, DSP, CELSR2, RCOR2, CSN1S1, CACNA1I, PHF21B, ABHD15, GPR50, ZFTA, F10, GIPR, VTN, PBXIP1, TFAP2B, MLXIPL, LMX1A, DEFA6, RP11-656G20.1, EGR1, NEUROD1, CELF3,
NEUROD4, CACNA2D1, IL17A, CXXC4, SPTSSB, CCDC162P, TPH1, FAR2P4, GCH1, CSAG3, LLGL1, XKR7, TTLL6, CBARP, ERICH3, PTPRN2, KDM6B, CARTPT, ARID3A, NYAP1, IRX2-DT, ADORA2A, CAMK2N1, CRTC1, GSE1,
DCX, MFAP4, GPBAR1, HES1, PPP6R2P1, DOP1B, DLG4, CNIH2, NPHS1, JUN, NR4A1, MAPK13, GLYATL3, CAMSAP3, TMEM63C, ADAM2, GNAO1, CCDC154, GTF2IP1, VPS37D, NIPSNAP1, EOLA1, TMEM178A, RASA4CP, TMEM130,
CALY, OR4F2P, GLTPD2, MAGEA2, TMEM74B, RP11-404K5.2, RNF208, OCA2, IGSF10, ADGRA1, PGM5P4, CDHR3, POU3F4, SPOCK3, SEZ6L2, TTR, EFNB3, IHH, ELFN1, MOB1B, SLC8A2, CRABP1, IRF2BPL, RASA4, PCDHGB4,
PTCHD3P3, SLC2A1, CRB2, EGR4, DUSP15, DENND2A, SGCD, PELI3, FAM219A, REEP1, NSG2, H1-10, SPTBN4, PLPPR1, LRRC4B, HMX1, CBFA2T3, UNCX, SMARCA2, KIF19, PHF2, SLC26A11, SLC38A3, CLSTN3, NRXN3,
KLHDC8B, WNT6, PDE6B, MAST1, PROX1, MAPK4, IGDCC3, BCAM, EPOR, ZMYM3, GHRL, GRIK5, MARCKS, TLCD4, RP11-433A19.2, UNC13B, DSCAML1, RTN4RL2, AGT, KIF1A, NHLH1, TMEM151B, ADGRL1, FBRSL1, RTN4RL1,
KIF12, SYNGAP1, HES5, ACSL1, BRSK1, SERPINA11, FAR2P1, TP53INP1, OR8A1, AVPR1B, CTNND2, AC010492.4, BACE1, ATP1B2, ELAVL2, DUSP8, IER2, PAX4, PHLDB3, ACSS3, CDK5R2, CBFA2T2, DPYSL4, CYP26C1, IGFBPL1,
SLC29A4, SARM1, PTCH1, TLCD3B, MEIS3, PLXNC1, FGF17, POU3F2, ZKSCAN1, ATCAY, RPRML, KLF2P1, OBSL1, MSI1, RP11-478C6.1, OR2L5, NKX2-2, SOX3, PRKCG, SMIM10L2B, PI4KA, CERS4, MAGED1, LARP7P4, ISL1,
MCOLN3, SOX12, DDX17, NR4A3, MANEAL, AC138647.1, TDRP, SYNGR1, WHRN, FAM181A, NECAB2, SDK2, KDM4B, PPFIA4, ARVCF, SSTR1, CCDC8, PTP4A3, CYP4F27P, RP11-815I9.3, RP5-961K14.1, ATF3, HELT, BTG1, GABRA5
